Organism: Homo sapiens
Source: Harmonizome dataset DGIdb Drug Targets 2026
Set type: drug
Association: protein-drug associations by data aggregation and curation
Measurement: association by data aggregation

Genes (41):
ITPR3, GJC2, GJA5, GJA4, GJA3, GJB7, GJA10, GJB1, GJB3, GJB2, GJA8, GJA9, GJC3, GJC1, GJB6, GJB5, GJD2, GJD3, GJE1, GJD4, GJB4, ITPR2, PKD2, ZACN, TRPM6,
NALCN, RYR3, ITPR1, RYR2, PKD2L1, GJA1, TRPM4, KCNN3, TRPM2, KCNN2, ANO1, KCNN4, KCNN1, RYR1, TRPC5, CASR

Set: CA2+
Link: https://dgidb.org/results?searchType=drug&searchTerms=CA2+
